Gene set: multicellular organism growth (GO:0035264)
Species: Drosophila melanogaster
Database: FlyEnrichr library GO Biological Process GeneRIF
Set type: genes linked to the term through PubMed papers that mention both

Genes (11):
Blimp-1 bun Dis3 ftz-f1 mio mtTFB2 Nup44A shd Spase12 Tctp Uba1
